Organism: Homo sapiens
Source: LncTarD

Positively regulated targets (3):
- CDKN1A (cyclin dependent kinase inhibitor 1A): Head and neck squamous cell carcinoma, cell proliferation(+);cell cycle(+);apoptosis process(-);tumorigenesis(+); PMID 30458787
- RNF144B (ring finger protein 144B): Chordoma, ceRNA(miR-31), cell proliferation(+);cell invasion(+); PMID 28963737
- ST7L (suppression of tumorigenicity 7 like): Hepatocellular carcinoma, ceRNA(miR-575), cell proliferation(-);cell metastasis(-); PMID 30176933

Negatively regulated targets (5):
- MIR214 (microRNA 214): Non-small cell lung cancer, sponge, cell migration(+);cell invasion(+);cell metastasis(+); PMID 30659947
- LBH (LBH regulator of Wnt signaling pathway): Oral carcinoma, transcriptional regulation, cell migration(-);cell invasion(-); PMID 34445087
- HIF1A (hypoxia inducible factor 1 subunit alpha): Head and neck squamous cell carcinoma, cell proliferation(+);cell cycle(+);apoptosis process(-);tumorigenesis(+); PMID 30458787
- MIR31 (microRNA 31): Laryngeal squamous cell carcinoma, cancer progression(+);cell growth(+);cell cycle(+);cell invasion(+); Chordoma, histone modification, cell proliferation(+);cell invasion(+); PMID 29737563, 28963737
- MIR193B (microRNA 193b): Pancreatic ductal adenocarcinoma, sponge, oncogenic role(+); PMID 26549028

Targets, other relation (1):
- EZH2 (enhancer of zeste 2 polycomb repressive complex 2 subunit): Chordoma, interact with protein, cell proliferation(+);cell invasion(+); PMID 28963737

Regulator (lncRNA or gene): MIR31HG (MIR31 host gene)
